RPS3A (Homo sapiens): relations recorded in curated interaction databases (part 1 of 2)

RPS3A interacts with AAR2 (BioGRID) [PMID 28515276]; AARS1 (HPRD) [PMID 16263121]; AATF (BioGRID) [PMID 33961781]; ABCE1 (BioGRID) [PMID 26344197]; ABT1 (BioGRID) [PMID 33961781]; ACE2 (BioGRID) [PMID 36057605, 36584595]; ACTB (IntAct/BioGRID) [PMID 15047060, 35831314]; ACTC1 (BioGRID) [PMID 30890647]; ACTG1 (HPRD) [PMID 16263121]; ACTN1 (HPRD) [PMID 16263121]; ACTN4 (BioGRID) [PMID 35831314]; ACTR1A (BioGRID) [PMID 34079125]; ADARB1 (BioGRID) [PMID 33961781]; AGO1 (IntAct) [PMID 17932509]; AGO2 (IntAct) [PMID 17932509]; AGO4 (IntAct) [PMID 19167051]; AHSA1 (BioGRID) [PMID 26693507]; ALDOA (HPRD) [PMID 16263121]; AMOTL1 (HPRD) [PMID 16055720]; ANKHD1 (BioGRID) [PMID 35831314]; ANKRD55 (BioGRID) [PMID 31620119]; ANLN (BioGRID) [PMID 31586073]; ANXA1 (IntAct) [PMID 15047060]; ANXA2 (IntAct) [PMID 15047060]; ANXA6 (IntAct) [PMID 15047060].
RPS3A interacts with API5 (BioGRID) [PMID 27684187]; APLF (IntAct) [PMID 17396150]; APOBEC3C (BioGRID) [PMID 33961781]; ARAF (BioGRID) [PMID 29777862]; ARID1A (HPRD) [PMID 16055720]; ARIH2 (BioGRID) [PMID 31253590]; ARL10 (BioGRID) [PMID 35844135]; ARL4D (BioGRID) [PMID 35844135]; ARRB1 (IntAct/BioGRID) [PMID 17620599]; ARRB2 (IntAct/BioGRID) [PMID 17620599]; ASF1B (IntAct/BioGRID) [PMID 17353931]; ATF7IP (BIND/IntAct/HPRD) [PMID 15231748]; ATG13 (BioGRID) [PMID 35271311]; ATG4B (BioGRID) [PMID 35271311]; ATP5F1A (IntAct) [PMID 15047060]; ATP5F1B (BioGRID) [PMID 22939629]; ATXN3 (BioGRID) [PMID 30455355]; AURKA (BioGRID) [PMID 23443559]; AURKAIP1 (IntAct/BioGRID) [PMID 29568061]; AURKB (BioGRID) [PMID 31586073]; BAG1 (BioGRID) [PMID 34428256]; BAG5 (BioGRID) [PMID 32850835]; BAP1 (BioGRID) [PMID 35446349]; BHLHA15 (IntAct/BioGRID) [PMID 28514442]; BIRC3 (BioGRID) [PMID 30948266].
RPS3A interacts with BMI1 (IntAct) [PMID 34316702]; BMP4 (BioGRID) [PMID 27684187]; BMS1 (BioGRID) [PMID 33961781]; BRCA1 (BioGRID) [PMID 26831064]; BRD4 (BioGRID) [PMID 31239290]; BRD7 (BioGRID) [PMID 30940648]; BTF3 (BioGRID) [PMID 33644029]; BTRC (BioGRID) [PMID 36199071]; BYSL (BioGRID) [PMID 35271311]; C8orf33 (BioGRID) [PMID 33961781]; CAD (HPRD) [PMID 16055720]; CAND1 (IntAct/BioGRID) [PMID 21145461]; CAPRIN1 (BioGRID) [PMID 35271311]; CAPZB (BioGRID) [PMID 35271311]; CAVIN3 (BioGRID) [PMID 22939629]; CBX6 (BioGRID) [PMID 33961781]; CBX8 (IntAct/BioGRID) [PMID 26496610]; CCAT1 (BioGRID) [PMID 34431227]; CCDC50 (IntAct/HPRD) [PMID 16169070]; CCDC8 (BioGRID) [PMID 24711643]; CCDC86 (BioGRID) [PMID 33961781]; CCNF (BioGRID) [PMID 33729478, 36114006]; CD4 (IntAct) [PMID 15047060]; CD81 (BioGRID) [PMID 23463506]; CDK2 (BioGRID) [PMID 21319273].
RPS3A interacts with CDK7 (BioGRID) [PMID 36042349]; CDK9 (BioGRID) [PMID 26209609]; CEP250 (BioGRID) [PMID 23443559]; CEP57 (BioGRID) [PMID 23443559]; CEP63 (IntAct) [PMID 35709258]; CEP76 (BioGRID) [PMID 23443559]; CFDP1 (HPRD) [PMID 16055720]; CFTR (IntAct) [PMID 29924966, 36012204]; CHD3 (BioGRID) [PMID 28977666]; CHD4 (BioGRID) [PMID 28977666]; CHMP4B (BioGRID) [PMID 31586073]; CHMP4C (BioGRID) [PMID 31586073]; CHN1 (IntAct/BioGRID/HPRD) [PMID 16169070]; CHTF18 (HPRD) [PMID 16055720]; CIC (BioGRID) [PMID 29844126]; CIT (BioGRID) [PMID 31586073]; CNBP (IntAct/BioGRID) [PMID 17353931, 28514442]; COPS2 (BioGRID) [PMID 35831314]; COPS3 (BioGRID) [PMID 35831314]; COPS5 (IntAct/BioGRID) [PMID 21145461, 35831314]; CPSF1 (HPRD) [PMID 16055720]; CPSF6 (HPRD) [PMID 16055720]; CRBN (BioGRID) [PMID 26990986]; CREB3 (IntAct/BioGRID) [PMID 21516116]; CSAG2 (IntAct) [PMID 32761762].
RPS3A interacts with CSAG3 (IntAct) [PMID 32761762]; CSNK2A1 (BioGRID) [PMID 35271311]; CSNK2A2 (BioGRID) [PMID 35271311]; CSTPP1 (IntAct/BioGRID/HPRD) [PMID 16169070]; CTBP1 (IntAct) [PMID 31041561]; CTCF (BioGRID) [PMID 30459231, 35271311, 35831314]; CTNNB1 (BioGRID) [PMID 27684187]; CUL1 (IntAct/BioGRID) [PMID 21145461]; CUL2 (IntAct/BioGRID) [PMID 21145461]; CUL3 (IntAct/BioGRID) [PMID 21145461, 35563538]; CUL5 (IntAct/BioGRID) [PMID 21145461]; CUL7 (BioGRID) [PMID 24711643]; CYLD (BioGRID) [PMID 27591049]; DCUN1D1 (IntAct/BioGRID) [PMID 21145461]; DDIT3 (BioGRID/HPRD) [PMID 10713066]; DDRGK1 (BioGRID) [PMID 32807901]; DDX21 (BioGRID) [PMID 33961781, 35271311]; DDX24 (BioGRID) [PMID 35864588]; DDX27 (BioGRID) [PMID 33961781]; DDX31 (BioGRID) [PMID 33961781]; DDX39B (BioGRID) [PMID 35973989]; DDX3X (IntAct/BioGRID/HPRD) [PMID 15047060, 16055720, 35831314]; DDX5 (IntAct) [PMID 15047060]; DDX56 (IntAct/BioGRID) [PMID 17353931]; DDX6 (IntAct/BioGRID) [PMID 26184334, 35271311].
RPS3A interacts with DHRS2 (IntAct) [PMID 15047060]; DHX30 (HPRD) [PMID 16055720]; DHX37 (BioGRID) [PMID 26344197]; DHX57 (BioGRID) [PMID 33961781]; DHX9 (BioGRID) [PMID 35831314]; DIAPH1 (HPRD) [PMID 16055720]; DICER1 (IntAct) [PMID 21858095]; DNAJA1 (BioGRID) [PMID 35831314]; DNAJA2 (BioGRID) [PMID 35831314]; DNAJC2 (BioGRID) [PMID 33957083, 35271311]; DNAJC8 (BioGRID) [PMID 33957083]; DRG1 (BioGRID) [PMID 35271311]; DUX4 (IntAct/BioGRID) [PMID 26816005]; E4F1 (IntAct/BioGRID) [PMID 28514442]; ECT2 (BioGRID) [PMID 31586073]; EDEM2 (IntAct/BioGRID/HPRD) [PMID 16169070]; EEF1A1 (BioGRID) [PMID 22939629, 26344197]; EEF1B2 (IntAct) [PMID 15047060]; EEF2 (BioGRID/HPRD) [PMID 16263121, 22939629]; EFTUD2 (BioGRID) [PMID 28515276]; EIF1B (IntAct/BioGRID) [PMID 17353931]; EIF2AK2 (BioGRID) [PMID 12882984]; EIF2S3 (BioGRID) [PMID 35271311]; EIF3A (BioGRID) [PMID 22863883]; EIF3B (IntAct/BioGRID) [PMID 15047060, 35271311].
RPS3A interacts with EIF3C (IntAct/BioGRID) [PMID 15047060, 22939629]; EIF3CL (BioGRID) [PMID 22863883]; EIF3D (IntAct) [PMID 15047060]; EIF3E (IntAct/BioGRID) [PMID 15047060, 22863883, 26496610]; EIF3H (HPRD) [PMID 16263121]; EIF3I (IntAct) [PMID 15047060]; EIF3K (IntAct) [PMID 15047060]; EIF3M (IntAct/HPRD) [PMID 15047060, 16263121]; EIF4A2 (IntAct) [PMID 15047060]; EIF4B (BioGRID) [PMID 29228324]; EIF5 (BioGRID) [PMID 35271311]; EMC9 (BioGRID) [PMID 35271311]; EML4 (BioGRID) [PMID 35831314]; ENO1 (IntAct) [PMID 15047060]; ENY2 (BioGRID) [PMID 35271311]; EPB41 (IntAct) [PMID 17353931]; EPB41L2 (BioGRID) [PMID 35831314]; EPRS1 (BioGRID/HPRD) [PMID 16055720, 35831314]; ESR1 (IntAct/BioGRID) [PMID 21182205]; EZH2 (BioGRID) [PMID 36517590]; FAF1 (BioGRID) [PMID 28443643]; FAM90A1 (IntAct) [PMID 35016035]; FANCC (BioGRID) [PMID 14499622]; FANCD2 (BioGRID) [PMID 31180492]; FARSB (IntAct) [PMID 15047060].
RPS3A interacts with FASN (HPRD) [PMID 16263121]; FAU (IntAct) [PMID 25901680, 29143818]; FBL (IntAct/BioGRID) [PMID 29568061]; FBP1 (BioGRID) [PMID 32041737]; FBXO42 (BioGRID) [PMID 36129980]; FBXO7 (BioGRID) [PMID 27503909]; FBXW7 (BioGRID) [PMID 33658012]; FGD5 (BioGRID) [PMID 33762435]; FGF13 (BioGRID) [PMID 33961781]; FGF8 (IntAct/BioGRID) [PMID 28514442]; FGFR1 (IntAct) [PMID 31585087]; FLNA (HPRD) [PMID 16263121]; FN1 (BioGRID) [PMID 19738201]; FNBP1 (BioGRID) [PMID 35831314]; FOLR1 (BioGRID) [PMID 34185411]; FTSJ1 (IntAct) [PMID 17353931]; FTSJ3 (BioGRID) [PMID 33961781]; FUS (IntAct) [PMID 27460707]; FZR1 (BioGRID) [PMID 33306668]; G3BP1 (BioGRID) [PMID 35271311]; G3BP2 (BioGRID) [PMID 35271311]; GADD45GIP1 (BioGRID) [PMID 33961781]; GAN (BioGRID) [PMID 26460568]; GAPDH (IntAct/BioGRID/HPRD) [PMID 15047060, 16263121, 35831314]; GH1 (IntAct) [PMID 17353931].
RPS3A interacts with GIT1 (BioGRID) [PMID 35831314]; GLE1 (BioGRID) [PMID 33961781]; GLYR1 (BioGRID) [PMID 33961781]; GNAI2 (IntAct/HPRD) [PMID 15047060, 16263121]; GNL2 (BioGRID) [PMID 33961781]; GPATCH4 (IntAct/BioGRID) [PMID 28514442]; GPS1 (BioGRID) [PMID 35831314]; GRB2 (IntAct) [PMID 12577067]; GRWD1 (BioGRID) [PMID 29991511]; GSK3A (BioGRID) [PMID 27684187]; GSPT1 (BioGRID) [PMID 35271311]; GTPBP4 (BioGRID) [PMID 33961781]; H1-1 (BioGRID) [PMID 26186194, 33961781]; H1-2 (BioGRID) [PMID 33961781]; H1-4 (IntAct/BioGRID) [PMID 28514442, 33961781]; H1-5 (BioGRID) [PMID 33961781]; H1-6 (IntAct/BioGRID) [PMID 28514442]; H1-7 (BioGRID) [PMID 33961781]; H2AB2 (BioGRID) [PMID 33961781]; H2AB3 (BioGRID) [PMID 33961781]; H2AC11 (BioGRID) [PMID 33961781]; H2AC13 (BioGRID) [PMID 33961781]; H2AC15 (BioGRID) [PMID 33961781]; H2AC16 (BioGRID) [PMID 33961781]; H2AC17 (BioGRID) [PMID 33961781].
RPS3A interacts with H2AX (IntAct/BioGRID) [PMID 28514442, 33961781]; H2BC10 (IntAct) [PMID 15047060]; H2BC18 (IntAct/BioGRID) [PMID 30021884]; H2BC4 (IntAct) [PMID 15047060]; H2BC6 (IntAct) [PMID 15047060]; H2BC7 (IntAct) [PMID 15047060]; H2BC8 (IntAct) [PMID 15047060]; H3-3A (BioGRID) [PMID 35831314]; H3-3B (BioGRID) [PMID 35831314]; H4C1 (IntAct/BioGRID) [PMID 30021884, 30804502]; H4C11 (IntAct/BioGRID) [PMID 30021884, 30804502]; H4C12 (IntAct/BioGRID) [PMID 30021884, 30804502]; H4C13 (IntAct/BioGRID) [PMID 30021884, 30804502]; H4C14 (IntAct/BioGRID) [PMID 30021884, 30804502]; H4C15 (IntAct/BioGRID) [PMID 30021884, 30804502]; H4C16 (IntAct/BioGRID) [PMID 30021884, 30804502]; H4C2 (IntAct/BioGRID) [PMID 30021884, 30804502]; H4C3 (IntAct/BioGRID) [PMID 30021884, 30804502]; H4C4 (IntAct/BioGRID) [PMID 30021884, 30804502]; H4C5 (IntAct/BioGRID) [PMID 30021884, 30804502]; H4C6 (IntAct/BioGRID) [PMID 30021884, 30804502]; H4C8 (IntAct/BioGRID) [PMID 30021884, 30804502]; H4C9 (IntAct/BioGRID) [PMID 30021884, 30804502]; HADHB (BioGRID) [PMID 35831314]; HDAC4 (BioGRID) [PMID 27684187].
RPS3A interacts with HDAC5 (BioGRID) [PMID 21081666]; HDAC6 (BioGRID) [PMID 35676659]; HERC5 (BioGRID) [PMID 33961781]; HEXIM1 (BioGRID) [PMID 29845934]; HGS (BioGRID) [PMID 19019082]; HMGB1 (IntAct/BioGRID) [PMID 29721183]; HMGB2 (BioGRID) [PMID 35271311]; HNF4A (BIND) [PMID 14988562]; HNRNPA1 (IntAct/BioGRID) [PMID 15047060, 22939629, 26186194, 28514442, 35831314]; HNRNPA2B1 (IntAct/BioGRID) [PMID 15047060, 35831314]; HNRNPAB (BioGRID) [PMID 35831314]; HNRNPC (BioGRID) [PMID 35831314]; HNRNPD (IntAct/BioGRID) [PMID 15047060, 35831314]; HNRNPH1 (IntAct) [PMID 15047060]; HNRNPK (IntAct/HPRD) [PMID 16055720, 16518874]; HNRNPL (BioGRID/HPRD) [PMID 16055720, 35831314]; HNRNPR (BioGRID) [PMID 35831314]; HNRNPU (IntAct/BioGRID/HPRD) [PMID 16055720, 26344197, 26496610, 35831314]; HSF1 (BioGRID) [PMID 35831314, 36339263]; HSP90AA1 (IntAct/BioGRID/HPRD) [PMID 15047060, 16169070, 16263121, 25416956]; HSP90AB1 (IntAct/BioGRID/HPRD) [PMID 15047060, 16263121]; HSPA1A (BioGRID/HPRD) [PMID 16263121, 35831314]; HSPA1B (BioGRID/HPRD) [PMID 16263121, 35831314]; HSPA5 (BioGRID) [PMID 36042349]; HSPA7 (BioGRID) [PMID 35831314].
RPS3A interacts with HSPA8 (IntAct/BioGRID) [PMID 15047060, 35831314]; HSPD1 (IntAct) [PMID 15047060]; HSPH1 (HPRD) [PMID 16263121]; HUWE1 (BioGRID) [PMID 25147182]; IARS2 (HPRD) [PMID 16263121]; ICAM1 (BioGRID) [PMID 23463506]; IFI16 (BioGRID) [PMID 31665637]; IGF2BP3 (BioGRID) [PMID 35031058]; IGSF8 (BioGRID) [PMID 23463506]; IKBKE (IntAct) [PMID 17353931]; IKBKG (IntAct) [PMID 14743216]; ILF2 (BioGRID) [PMID 35831314]; ILF3 (BioGRID) [PMID 22939629, 35271311, 35831314]; INO80B (BioGRID) [PMID 28561026]; INS (BioGRID) [PMID 32457219]; IPO4 (BioGRID) [PMID 33961781, 35271311]; ITFG1 (BioGRID) [PMID 25437307]; ITGA4 (BioGRID) [PMID 22623428]; JUN (IntAct) [PMID 25609649]; JUP (BioGRID) [PMID 27684187]; KATNIP (IntAct) [PMID 26714646]; KDR (IntAct) [PMID 31585087]; KIF11 (IntAct/BioGRID) [PMID 26496610]; KIF14 (BioGRID) [PMID 31586073]; KIF20A (BioGRID) [PMID 31586073].
RPS3A interacts with KIF23 (BioGRID) [PMID 31586073]; KLF4 (IntAct/BioGRID) [PMID 35140242]; KNOP1 (IntAct/BioGRID) [PMID 28514442, 33961781]; KPNB1 (IntAct) [PMID 15047060]; KRR1 (BioGRID) [PMID 26344197, 33961781]; LARP1 (BioGRID) [PMID 22863883, 33961781]; LARP1B (BioGRID) [PMID 33961781]; LARP4 (BioGRID) [PMID 35831314]; LARP4B (BioGRID) [PMID 29395067]; LARP7 (BioGRID) [PMID 29845934, 33961781]; LCK (IntAct) [PMID 15047060]; LDHA (HPRD) [PMID 16263121]; LGALS9 (BioGRID) [PMID 31995728]; LIN28A (IntAct/BioGRID) [PMID 33961781, 34816099]; LINC01232 (BioGRID) [PMID 32814086]; LLPH (BioGRID) [PMID 33961781]; LMNA (BioGRID) [PMID 25948554]; LRPPRC (IntAct) [PMID 15047060]; LRRC59 (BioGRID) [PMID 34079125]; LRRFIP1 (BioGRID) [PMID 35831314]; LRRK2 (IntAct) [PMID 24725412, 31046837]; LTV1 (BioGRID) [PMID 33961781]; LYAR (IntAct/BioGRID) [PMID 17353931, 33961781]; LYN (BioGRID) [PMID 34079125]; MAD2L1 (IntAct/BioGRID) [PMID 26496610].
RPS3A interacts with MAD2L2 (BioGRID) [PMID 30154076]; MAGEB2 (IntAct/BioGRID) [PMID 17353931]; MAK16 (BioGRID) [PMID 33961781]; MAP2K3 (BioGRID) [PMID 27684187]; MAP3K14 (IntAct) [PMID 14743216]; MAPT (IntAct) [PMID 26269332, 35063084]; MAT2A (BioGRID) [PMID 22939629]; MATR3 (BioGRID) [PMID 29511296]; MBD4 (BioGRID) [PMID 31476572]; MBD6 (BioGRID) [PMID 36180891]; MCC (IntAct) [PMID 17353931]; MCM2 (BioGRID) [PMID 25963833]; MCTS1 (BioGRID) [PMID 35831314]; MDH1 (HPRD) [PMID 16263121]; MED12 (BioGRID) [PMID 27684187]; MED9 (BioGRID) [PMID 27684187]; MEN1 (BioGRID) [PMID 35850772]; MEPCE (BioGRID) [PMID 29845934]; METAP2 (BioGRID) [PMID 35271311]; METTL14 (IntAct/BioGRID) [PMID 29507755]; MEX3C (IntAct) [PMID 22863774]; MICALL2 (BioGRID) [PMID 36307841]; MME (IntAct) [PMID 15047060]; MPDU1 (IntAct/BioGRID) [PMID 17353931]; MRPL2 (BioGRID) [PMID 33961781].
RPS3A interacts with MRPL23 (BioGRID) [PMID 22939629]; MRPL27 (BioGRID) [PMID 33961781]; MRPL28 (BioGRID) [PMID 33961781]; MRPL52 (BioGRID) [PMID 33961781]; MTA2 (BioGRID) [PMID 35831314]; MTF1 (BioGRID) [PMID 28416769]; MTHFD1 (HPRD) [PMID 16263121]; MYC (BioGRID) [PMID 29467282, 35013218, 36424410]; MYCN (BioGRID) [PMID 35013218]; MYG1 (HPRD) [PMID 16263121]; MYH10 (BioGRID) [PMID 35831314]; MYH9 (HPRD) [PMID 16263121]; MYL12A (IntAct) [PMID 15047060]; MYL6 (IntAct) [PMID 15047060]; MYO6 (IntAct) [PMID 29293066]; MYZAP (HPRD) [PMID 16055720]; NAA40 (BioGRID) [PMID 33916271]; NANS (HPRD) [PMID 16263121]; NAP1L1 (BioGRID) [PMID 22939629]; NAT10 (BioGRID) [PMID 33961781]; NCAPD3 (IntAct) [PMID 29028794]; NCAPH (BioGRID) [PMID 35271311]; NCBP1 (IntAct/BioGRID) [PMID 32960270, 35831314]; NCBP2 (IntAct) [PMID 32960270]; NCBP3 (IntAct) [PMID 32960270].
RPS3A interacts with NCL (IntAct/BioGRID) [PMID 15047060, 22939629, 27049334, 35831314]; NDN (BioGRID) [PMID 32529326]; NEDD1 (BioGRID) [PMID 23443559]; NEDD4 (BioGRID/HPRD) [PMID 16055720]; NEDD8 (IntAct/BioGRID) [PMID 21145461]; NEIL1 (BioGRID) [PMID 33961781]; NEK4 (IntAct) [PMID 25798074]; NENF (BioGRID) [PMID 22939629]; NF2 (BioGRID) [PMID 26549023]; NFKB1 (IntAct) [PMID 25609649]; NFKB2 (IntAct) [PMID 14743216]; NFX1 (BioGRID) [PMID 17267499]; NGB (BioGRID) [PMID 31405213]; NGDN (BioGRID) [PMID 33961781]; NIFK (IntAct/BioGRID) [PMID 26186194, 28514442]; NLRP7 (BioGRID) [PMID 33838681]; NMNAT1 (BioGRID) [PMID 33961781]; NMRAL1 (BioGRID) [PMID 31796584]; NOC4L (BioGRID) [PMID 33961781]; NOL10 (BioGRID) [PMID 33961781]; NOL12 (BioGRID) [PMID 26186194]; NOP14 (BioGRID) [PMID 33961781]; NOP2 (BioGRID) [PMID 33961781]; NOP53 (IntAct/BioGRID) [PMID 28514442, 33961781]; NOP56 (IntAct/BioGRID) [PMID 26496610].
RPS3A interacts with NOP58 (BioGRID) [PMID 22939629]; NOP9 (IntAct/BioGRID) [PMID 26496610]; NOS2 (BioGRID) [PMID 23438482]; NPM1 (IntAct/BioGRID) [PMID 15047060, 26496610, 35271311]; NPM3 (BioGRID) [PMID 33961781, 35271311]; NR2C2 (BioGRID) [PMID 30463901]; NSA2 (BioGRID) [PMID 33961781]; NSD2 (BioGRID) [PMID 33961781]; NSRP1 (BioGRID) [PMID 35831314]; NTRK1 (BioGRID) [PMID 25921289]; NUDCD2 (BioGRID) [PMID 32665550]; NUDT21 (HPRD) [PMID 16055720]; NUMA1 (HPRD) [PMID 16263121]; NUTM2F (IntAct) [PMID 35016035]; OASL (BioGRID) [PMID 33961781]; OBSL1 (BioGRID) [PMID 24711643]; OGT (BioGRID) [PMID 32994395]; PABPC1 (BioGRID) [PMID 26344197, 35831314]; PABPC4 (BioGRID) [PMID 26344197, 35831314]; PABPN1 (BioGRID) [PMID 35831314]; PAGE4 (BioGRID) [PMID 32698014]; PAK4 (IntAct) [PMID 29100370]; PAN2 (BioGRID) [PMID 23398456]; PARP1 (BioGRID/HPRD) [PMID 11790116]; PC (BioGRID) [PMID 22939629].
RPS3A interacts with PCBP1 (BioGRID) [PMID 27684187]; PCK1 (BioGRID) [PMID 21726808]; PDRG1 (BioGRID) [PMID 22939629]; PDZD8 (BioGRID) [PMID 35271311]; PGK1 (HPRD) [PMID 16263121]; PGR (IntAct) [PMID 33846359]; PHAX (BioGRID) [PMID 35831314]; PHB1 (IntAct/BioGRID) [PMID 15047060, 27025967]; PIAS1 (BioGRID) [PMID 34537242]; PIH1D1 (BioGRID) [PMID 28515276]; PINK1 (BioGRID) [PMID 31300519]; PINX1 (IntAct/BioGRID) [PMID 17353931]; PKM (HPRD) [PMID 16263121]; POLR2A (HPRD) [PMID 16055720]; POLR2B (HPRD) [PMID 16055720]; POLR2C (HPRD) [PMID 16055720]; POLR2E (HPRD) [PMID 16055720]; POLR2M (HPRD) [PMID 16055720]; POLR3A (HPRD) [PMID 16055720]; PPAN (IntAct/BioGRID) [PMID 28514442]; PPIE (BioGRID) [PMID 27684187]; PPM1G (IntAct/DIP) [PMID 17572683]; PPP1CC (BioGRID) [PMID 30344098]; PPP1R12A (BioGRID) [PMID 35831314]; PPP4R3B (BioGRID) [PMID 33961781].
RPS3A interacts with PPT2 (BioGRID) [PMID 22939629]; PRC1 (BioGRID) [PMID 31586073]; PRKDC (HPRD) [PMID 16263121]; PRKN (BioGRID) [PMID 32929329, 35256949, 35509820]; PRKRA (BioGRID) [PMID 33961781]; PRMT1 (BioGRID) [PMID 34728620, 35831314]; PRPF8 (BioGRID/HPRD) [PMID 16055720, 28515276]; PRR11 (IntAct/BioGRID) [PMID 26186194, 28514442, 33961781]; PRR3 (BioGRID) [PMID 33961781]; PSAT1 (HPRD) [PMID 16263121]; PSMB5 (HPRD) [PMID 16263121]; PSMD14 (BioGRID) [PMID 30745168]; PSMD6 (IntAct) [PMID 17353931]; PSMD9 (BioGRID) [PMID 34077860]; PSPC1 (BioGRID) [PMID 35271311]; PTPN11 (IntAct) [PMID 31585087]; PUM3 (IntAct/BioGRID) [PMID 28514442, 33961781]; PURG (BioGRID) [PMID 33961781]; PYM1 (BioGRID) [PMID 22863883]; RACK1 (IntAct/BioGRID) [PMID 15047060, 22863883, 25901680, 26344197, 29143818, 35271311]; RAD21 (BioGRID) [PMID 22145905]; RAN (IntAct) [PMID 15047060]; RAPGEF2 (HPRD) [PMID 16055720]; RARA (BioGRID) [PMID 26496610, 35271311]; RB1CC1 (BioGRID) [PMID 34226595].
RPS3A interacts with RBBP4 (BioGRID) [PMID 35831314]; RBM19 (BioGRID) [PMID 33961781]; RBM28 (BioGRID) [PMID 33961781]; RBM34 (IntAct/BioGRID) [PMID 28514442, 33961781]; RBM39 (BioGRID) [PMID 28302793, 35271311]; RBM42 (BioGRID) [PMID 35271311]; RBM4B (IntAct/BioGRID) [PMID 26186194, 28514442]; RBM8A (BioGRID) [PMID 35271311]; RC3H1 (BioGRID) [PMID 26170170, 30209976]; RC3H2 (BioGRID) [PMID 30209976]; RCHY1 (BioGRID) [PMID 34091597]; RECQL4 (BioGRID) [PMID 29229926]; REST (BioGRID) [PMID 27976729]; REXO4 (BioGRID) [PMID 33961781]; RICTOR (IntAct/BioGRID) [PMID 17461779]; RIN3 (BioGRID) [PMID 32552912]; RIOK1 (BioGRID) [PMID 21081503]; RIOK3 (BioGRID) [PMID 35271311]; RNF113A (BioGRID) [PMID 35819319]; RNF2 (BioGRID) [PMID 24457600]; RNF8 (BioGRID) [PMID 35831895]; RNPC3 (BioGRID) [PMID 22939629]; RO60 (BioGRID) [PMID 35831314]; RPA1 (BioGRID) [PMID 24332808]; RPA2 (BioGRID) [PMID 24332808].